# ZFP90 human tf ARCHS4 coexpression

Organism: Homo sapiens
Source: Enrichr library ARCHS4 TFs Coexp
Set type: genes whose expression correlates most with the named gene across public RNA-seq samples
Resource: http://amp.pharm.mssm.edu/archs4

Genes (299):
AADAT, ABI2, AC004381.8, AC005077.8, AC009120.3, AF011889.5, AL365202.1, ANKRD12, ANKRD36, ANKRD36C, ANKRD50, APC, ARK2C, ARMCX2, ARMCX5, ATAT1, ATRX, AUTS2, BAZ2B, BCLAF3, BMS1P1, BMS1P2, BMS1P3, BMS1P7, BNIP3P25,
BPHL, BRD3OS, C1GALT1P1, C1orf21, C5orf34, C9orf72, CA13, CA5B, CASP8AP2, CBX5, CCDC88A, CCDC90B, CCNJP2, CEP164P1, CEP68, CEP95, CEP97, CHD9, CIBAR1, CLSTN2, CNTNAP3B, COBL, COL20A1, CRMP1, CRPPA,
CSNK1G1, CSPG4P5, CSRNP3, CTB-167G5.6, CTC-250P20.2, CTD-2104P17.1, CTD-2179L22.1, CTD-2302E22.5, CTD-2331H12.5, CTD-2547E10.6, DAB1, DCC, DDAH2, DDX10P1, DDX52, DEFB109A, DEFB109D, DMRTA2, DOP1A, DPYSL2, DPYSL5, DRAXIN, ELAVL4, ELOBP4, ELP2,
ENTREP3, EPM2AIP1, EPN2, ERV3-1, EVC, FAM13C, FAM161A, FAR2P3, FBXO11, FBXO16, FEZ1, FGFR1, FLRT1, FNBP1L, FOXG1, FXYD6, FZD3, GAL3ST4, GAPDHP39, GDAP1L1, GLUD1P2, GLUD1P6, GPBP1, GSTA4, GSTM2,
HACD3, HERC2P9, HNRNPA3P11, HSD11B1L, HTRA4, HUNK, IFT27, IFT38, IFT81, IGDCC4, INA, IRGQ, JAKMIP2, KAT6B, KIAA0408, KIF3A, KIF5C, KIFAP3, KLF12, LCORL, LEMD1, LHX5, LINC00674, LINC02210, LMOD1,
LRRC49, LYSMD1, MAGED4B, MAGI1, MAGI2, MAP1B, MAP2, MAP6, MAPK10, MARCKS, MATCAP1, MBL1P, MDP1, METRN, MLLT11, MORF4L1, MTND5P16, MTRNR2L12, MYEF2, MYO16, NAV1, NBPF1, NBPF15, NCAM1, NDUFS4,
NEK1, NF1P10, NLGN1, NOVA1, NPAS3, NRCAM, NREP, NUP210P3, OR2C3, OVCA2, PARGP1, PATE4, PCDHB2, PCDHGA3, PCNX4, PDE6D, PFN1P3, PFN2, PHF21B, PIAS1, PKD1L2, PLEKHG1, PLEKHH2, PLRG1, POU3F3,
PSPHP1, RASAL2, RBM12B, REV3L, RFX3, RGS12, RNASE4, RNF216, RO60, RP1-283E3.4, RP11-113D6.10, RP11-1221G12.2, RP11-123K3.4, RP11-1267H10.2, RP11-15B24.5, RP11-23J9.7, RP11-266K4.1, RP11-303G3.6, RP11-343C2.9, RP11-369J21.13, RP11-382B18.5, RP11-403I13.4, RP11-403I13.9, RP11-403P17.5, RP11-453E17.3,
RP11-46A10.6, RP11-550I24.3, RP11-574E24.3, RP11-646I6.3, RP11-792A8.1, RP11-831F12.3, RP11-84A14.6, RP11-95J11.1, RP13-685P2.8, RP3-403A15.5, RP4-814D15.1, RPGRIP1L, RPL21P136, RPL23AP32, RPL39P26, RPSAP21, RUFY2, RUFY3, S1PR2, SANBR, SCAMP1, SCD5, SCHIP1, SDHAP1, SLC16A4,
SLC25A27, SLCO5A1, SLIT1, SOX11, SOX4, SPACDR, SPDYE22P, SRGAP3, SRP14, ST8SIA2, STMN1, STMN2, STON1-GTF2A1L, SUZ12P1, TAOK1, TASL, TCEAL7, TCF4, TCTN2, TEX21P, THAP2, TMEM169, TMSB15A, TMSB15B, TPTE2P2,
TRIM2, TRIM36, TTC14, TTC3, TTLL7, TUBA1A, TUBB2B, TUBB3, TUT4, UBE2E3, UBN2, ULK4P2, USP47, VAV2, VGLL4, VN1R1, VPS53, WASF1, WFIKKN2, WNK3, WSB1, XKR6, XX-FW81066F1.2, ZBED11, ZC2HC1A,
ZC3H6, ZDHHC11B, ZFP92, ZKSCAN1, ZNF141, ZNF197, ZNF292, ZNF33A, ZNF347, ZNF382, ZNF462, ZNF512, ZNF518A, ZNF583, ZNF605, ZNF607, ZNF608, ZNF618, ZNF699, ZNF704, ZNF730, ZNF791, ZNF829, ZSWIM5
